Organism: Dictyostelium discoideum
Source: Gene Ontology annotations
Aspect: biological process
Evidence codes: IEA electronic annotation

Genes annotated directly (1):
- DDB_G0282431 (hypothetical protein): involved in, IEA

GO term: snRNA import into nucleus
The directed movement of snRNA, small nuclear ribonucleic acid into the nucleus.
Identifier: GO:0061015
Parent terms: is a RNA import into nucleus; is a snRNA transport
